Organism: Homo sapiens
Source: HGNC gene groups

Members (4):
NDC80, NUF2, SPC24, SPC25

Gene group: NDC80 kinetochore complex
References: PMID:14738735.
Identifier: HGNC group 1573
Parent terms: subgroup of KMN network
